Organism: Mus musculus
Source: Gene Ontology annotations
Aspect: cellular component
Evidence codes: IBA biological aspect of ancestor; ISO sequence orthology

Genes annotated directly (2):
- Nek4 (NIMA (never in mitosis gene a)-related expressed kinase 4): located in, ISO
- Dync2i2 (dynein 2 intermediate chain 2): is active in, IBA

Further genes annotated to more specific terms (242):
Ak8, Akap14, Ambra1, Arfgef2, Arl13b, Arl16, Arl3, Arl6, Atg14, Atg16l1, Atg5, Atg7, B9d2, Bbof1, Bbs1, Bbs5, Bbs7, Brwd1, Camsap3, Ccdc13, Ccdc146, Ccdc17, Ccdc181, Ccdc39, Ccdc40,
Ccdc63, Ccdc66, Ccsap, Cenpf, Cep162, Cfap100, Cfap107, Cfap119, Cfap126, Cfap141, Cfap144, Cfap161, Cfap184, Cfap20, Cfap206, Cfap210, Cfap221, Cfap251, Cfap263, Cfap276, Cfap300, Cfap36, Cfap43, Cfap44, Cfap45,
Cfap52, Cfap53, Cfap54, Cfap57, Cfap61, Cfap65, Cfap68, Cfap69, Cfap70, Cfap73, Cfap74, Cfap77, Cfap90, Cfap91, Cfap95, Cimip2a, Cimip2b, Cimip2c, Clxn, Ctsh, Cyb5d1, Cys1, Dcdc2a, Dnaaf1, Dnaaf19,
Dnah1, Dnah10, Dnah11, Dnah12, Dnah14, Dnah17, Dnah2, Dnah3, Dnah5, Dnah6, Dnah7a, Dnah7b, Dnah7c, Dnah8, Dnah9, Dnai1, Dnai2, Dnai3, Dnai4, Dnai7, Dnajb13, Dnal1, Dnal4, Dnali1, Dnhd1,
Drc1, Drc2, Drc3, Drc4, Drc7, Dusp21, Dusp3, Dydc1, Dync1i2, Dync2h1, Dync2li1, Dynll2, Dynlt2b, Dynlt4, Dzip1l, Efcab6, Efhb, Efhc1, Efhc2, Enkd1, Enkur, Erich3, Gabarap, Gli1, Gli2,
Gli3, Gm12695, Gnat3, Hydin, Ift140, Ift172, Ift54, Ift57, Ift70a1, Ift70a2, Ift70b, Ift80, Ift88, Inpp5e, Iqub, Katnip, Kif17, Kif19a, Kif3a, Kif9, Kifap3, Lca5, Lca5l, Lrrc51, Mak,
Map1lc3b, Mapt, Mark4, Mns1, Mycbpap, Nek8, Nme5, Nme7, Nme8, Nme9, Nphp1, Nubp1, Nubp2, Odad1, Odad2, Odad3, Odad4, Pacrg, Pierce1, Pierce2, Pik3r4, Prkaca, Prkar1a, Prkar2a, Pttg1,
Ribc1, Ribc2, Ropn1l, Rp1, Rp1l1, Rpgr, Rpgrip1, Rpgrip1l, Rsph1, Rsph10b, Rsph14, Rsph3a, Rsph3b, Rsph4a, Rsph6a, Rsph9, Saxo1, Saxo2, Saxo4, Saxo6, Septin2, Septin7, Septin9, Spaca9, Spag16,
Spag17, Spag6, Spag6l, Spag8, Spata4, Spata7, Spef1, Spef2, Spmip10, Spmip11, Spmip5, Spmip6, Spmip8, Spmip9, Sptbn5, Ssna1, Stk36, Tekt1, Tekt2, Tekt3, Tekt4, Tekt5, Tektip1, Tektl1, Tmem67,
Togaram1, Tpgs1, Tssk6, Ttc21b, Ttll1, Ttll10, Ttll3, Ttll6, Ttll8, Tuba1a, Tubb4a, Tubb4b, Tulp3, Usp9x, Wdpcp, Wdr11, Wdr35

GO term: ciliary plasm
All of the contents of a cilium, excluding the plasma membrane surrounding the cilium.
Identifier: GO:0097014
Synonyms: cilium plasm
Parent terms: is a cytoplasm; part of cilium
Child terms with annotated genes: axoneme (243)
